# synj2

Organism: Homo sapiens
Source: Harmonizome dataset GeneRIF Biological Term Annotations
Set type: biological term
Association: gene-biological term associations from literature-supported statements describing functions of genes
Measurement: association by literature curation

synaptojanin 2. The gene is a member of the inositol-polyphosphate 5-phosphatase family. The encoded protein interacts with the ras-related C3 botulinum toxin substrate 1, which causes translocation of the encoded protein to the plasma membrane where it inhibits clathrin-mediated endocytosis. Alternative splicing results in multiple transcript variants. [provided by RefSeq, May 2010] (NCBI Entrez Gene Database, 8871)

Genes (2):
CLPTM1, SYNJ2
